HES3 (hes family bHLH transcription factor 3)
Homo sapiens, ChEA3 tissue library, endocrine glands

Content: genes co-expressed with the factor in samples of this tissue

Co-expressed genes (300):
AC062016.3, TRIM64C, RP11-90K18.1, RP3-406C18.1, RP11-313I2.6, OR4A17P, SFTPA3P, ARL2BPP10, OR1E3, RP11-497J7.1, RP11-768G3.1, NOTCH2P1, RP11-846F4.11, RP11-292K15.2, TAAR2, RP4-666O22.3, OR51A4, OR10AF1P, RP11-179H18.8, RP11-568J23.7, RP11-157E21.2, RP11-775E10.1, RP11-782E2.2, AC011225.1, OR2AQ1P,
RP1-209B9.2, RP11-753E22.2, RP11-758H6.1, RP5-884M20.4, RPL37P21, RP11-715L17.1, RP11-126O22.5, EIF4EBP2P1, MTCO3P1, CTD-2533K21.3, MTCO2P23, RP1-43O17.1, AC009965.1, RP4-775C13.2, MTCYBP8, TMEM183AP1, RP11-505K1.1, MTND4LP18, PRDX4P1, BRWD1P1, SYF2P1, MTCYBP13, ZACNP1, CYCSP8, RP11-298E10.1,
RP5-1068B5.1, TRIM60P5Y, RP11-305F5.2, RP11-481A20.8, AC013442.1, OR4G3P, CTD-3051L14.13, OR1M1, SLC4A1APP2, RP11-45J1.1, OR9S24P, AF238380.8, RP11-392L5.2, RP11-107C10.1, RP11-323I14__A.1, OR10G7, KLF3P2, RP11-642E20.2, KRT43P, AC139712.1, RP11-89C3.2, NDUFA5P10, RP11-272G22.3, OR2T10, RP11-196D18.2,
AC236040.1, OR5AS1, AC012493.1, RP11-441A11.1, RP11-151M7.1, NDUFA5P12, RP11-101E5.2, RP11-20E23.1, RP11-266I3.8, RP11-5P18.3, RP11-332G1.1, TRGV11, TP53TG3HP, OR51H2P, KRTAP13-1, BCAS2P3, RP11-1137G4.4, RP11-134C1.1, RP11-43A1.1, RP11-349A22.3, OR4A42P, HNRNPDLP3, RP11-313I2.8, RP1-202I21.3, RP11-960H2.2,
RP3-468B3.4, RP1-203C2.2, CYCSP44, MTCO3P4, RP11-348M3.6, RP11-485B17.12, RP11-75N20.2, RP11-796L2.1, OR4C11, RP11-135M8__A.1, OR5J1P, HMGN1P32, LLNLF-191E4.2, MTND2P25, RP11-1267H10.1, OR4C10P, OR4D2, RP4-591B8.3, RARRES2P8, RP11-529A4.16, MARK2P10, RP11-224P11.1, PRY, RP1-138A5.2, RP11-317P15.6,
AC092570.1, RP11-795A2.2, MTCYBP10, RP11-15J23.1, OR7A11P, RP11-170L3.2, OR4A13P, KRTAP4-5, RP11-79M21.3, RP11-267C16.2, FTLP19, OR6C71P, RP11-156J23.1, RP3-450M14.1, RP11-760D2.4, CTC-661I16.2, CBX3P8, PIGPP2, RP11-1037D22.1, RP11-21I4.4, GRAMD4P4, XXBAC-B33L19.10, AC004987.10, RP5-925F19.1, KRTAP2-5P,
RP11-1299A16.1, RP11-248E9.4, TRAPPC2P5, RP3-357I16.1, OR5BN2P, RP11-108M12.2, GARS1P1, RBMY2XP, AP000350.7, KRTAP3-4P, PIGFP3, RP11-248B24.5, TXNP7, GU182343.1, GS1-466O4.2, AC005609.2, DEFB108D, OR5AC2, PAXBP1P1, PGAM1P13, RCC2P2, RP1-300I2.3, RP11-167H9.1, RP11-350G8.4, RP11-402G3.6,
RP11-402P6.6, RP11-432M8.14, RP13-34L8.7, RP13-359K18.1, SLC2A13P1, TOMM22P1, FTLP18, AC006328.9, CH17-223I5.1, CLUHP2, GU182343.7, IGKV2D-19, IGLVVII-41-1, RP1-20I3.3, RP11-485B17.9, RP11-693I21.1, RP11-73B8.3, AC002523.1, KRTAP23-1, RP4-785J1.1, ARL2BPP7, CTD-2027G2.1, DYNLL1P5, MRPS36P3, PTMAP6,
RP11-132E11.3, RP11-380I20.2, RP11-390F10.3, RP11-432L12.1, RPS26P24, AC009237.6, RP11-161P17.2, AC010468.3, RP3-437C15.2, RP11-341G2.3, DEFT1P2, KRTAP19-4, OR4C50P, H4C7, VN1R4, UBQLN4P2, RP11-79J24.1, ABC12-47043100G14.2, ABC8-43014700C16.1, ABHD17AP7, AC005042.1, AC005626.3, AC005794.1, AC006070.12, AC006133.3,
AC006160.8, AC006328.1, AC006335.10, AC006335.6, AC006366.3, AC006390.4, AC006445.1, AC006499.9, AC006989.2, AC007115.3, AC007322.1, AC007322.5, AC007322.7, AC007742.3, AC007967.2, AC007967.4, AC008622.1, AC008641.1, AC008834.2, AC009121.1, LINC03052, AC009491.2, AC009892.2, AC009947.2, AC009963.4,
AC009969.1, AC010086.5, AC010141.6, AC010141.8, AC010154.2, AC010492.4, AC010518.2, AC010518.3, AC011380.1, AC012005.2, AC012306.2, AC012363.1, AC015818.6, AC016734.1, AC017019.1, AC018902.1, AC022210.1, AC026449.1, AC055866.1, AC063956.1, AC063956.2, AC069499.1, AC073130.2, AC078974.2, AC087499.8,
AC087651.1, AC087651.2, AC091304.1, AC092601.1, AC092628.3, AC097463.2, AC098784.1, AC103563.6, AC104581.1, AC105009.1, AC114755.2, AC126407.1, AC127391.3, AC133104.2, AC137675.1, AF196972.10, AF228730.5, AF254982.2, AL049872.1, AL133475.1, AL135842.1, AL138751.1, AL158839.1, AL162426.1, AL353997.11
